Relations of Homo sapiens C1orf52 in curated interaction databases, through Pathway Commons

C1orf52 interacts with APEX1 (BioGRID) [PMID 34079125]; BAG2 (BioGRID) [PMID 33961781]; CBX3 (BioGRID) [PMID 34079125]; CEP170P1 (IntAct/BioGRID) [PMID 26496610]; CHMP4B (IntAct/BioGRID) [PMID 26496610]; CLCN2 (IntAct/BioGRID) [PMID 26496610]; COX4I1 (IntAct/BioGRID) [PMID 30021884]; DEF6 (IntAct/BioGRID) [PMID 26186194, 28514442, 33961781]; DENND2D (IntAct/BioGRID) [PMID 26186194, 28514442, 33961781]; DNAJC17 (BioGRID) [PMID 33957083]; DNAJC8 (BioGRID) [PMID 33957083]; ETS1 (IntAct) [PMID 20195357]; EWSR1 (BioGRID) [PMID 24999758]; FAN1 (IntAct/BioGRID) [PMID 26496610]; FGF12 (BioGRID) [PMID 33961781]; GPX7 (IntAct/BioGRID) [PMID 28514442, 33961781]; H2BC10 (BioGRID) [PMID 34079125]; H2BC4 (BioGRID) [PMID 34079125]; H2BC6 (BioGRID) [PMID 34079125]; H2BC7 (BioGRID) [PMID 34079125]; H2BC8 (BioGRID) [PMID 34079125]; HSPA1A (BioGRID) [PMID 33961781]; HSPA1B (BioGRID) [PMID 33961781]; HSPA7 (BioGRID) [PMID 33961781]; ISL2 (BioGRID) [PMID 33961781].
C1orf52 interacts with KIF20B (IntAct/BioGRID) [PMID 26496610]; LHX4 (IntAct/BioGRID) [PMID 26186194, 28514442, 33961781]; LMNA (IntAct/BioGRID) [PMID 29568061, 34079125]; LMNB1 (BioGRID) [PMID 34079125]; LMO1 (BioGRID) [PMID 33961781]; MAD2L1 (BioGRID) [PMID 33961781]; MAD2L1BP (BioGRID) [PMID 33961781]; MCAT (BioGRID) [PMID 33961781]; MED17 (BioGRID) [PMID 33961781]; NAA40 (BioGRID) [PMID 33916271]; NFKB1 (IntAct) [PMID 20195357]; NUP50 (BioGRID) [PMID 34079125]; PRPF19 (BioGRID) [PMID 29395067, 33961781]; RAB5A (IntAct/BioGRID) [PMID 26496610]; RNASEH2B (IntAct/BioGRID) [PMID 26496610]; SYT2 (BioGRID) [PMID 33961781]; TERF2IP (BioGRID) [PMID 34079125]; TIPARP (BioGRID) [PMID 35439318]; TNIP2 (BioGRID) [PMID 27609421]; ZRANB1 (BioGRID) [PMID 35944360].